# PLLP

Organism: Homo sapiens
Source: miEAA, NPInter mature

microRNAs (46):
- hsa-miR-619-3p
- hsa-miR-1289
- hsa-miR-539-5p
- hsa-miR-30e-3p
- hsa-miR-512-3p
- hsa-miR-4299
- hsa-miR-31-3p
- hsa-miR-548f-3p
- hsa-miR-454-3p
- hsa-miR-138-2-3p
- hsa-miR-185-3p
- hsa-miR-296-3p
- hsa-miR-30c-1-3p
- hsa-miR-541-3p
- hsa-miR-3188
- hsa-miR-30c-2-3p
- hsa-miR-30a-3p
- hsa-miR-34b-3p
- hsa-miR-548e-3p
- hsa-miR-630
- hsa-miR-589-3p
- hsa-miR-582-3p
- hsa-miR-30d-3p
- hsa-miR-301b-3p
- hsa-miR-24-2-5p
- hsa-miR-490-3p
- hsa-miR-3666
- hsa-miR-301a-3p
- hsa-miR-516b-3p
- hsa-miR-875-3p
- hsa-miR-203a-3p
- hsa-miR-130b-3p
- hsa-miR-654-3p
- hsa-miR-520f-3p
- hsa-miR-548a-3p
- hsa-miR-4251
- hsa-miR-1252-5p
- hsa-miR-3119
- hsa-miR-3198
- hsa-miR-4295
- hsa-miR-29a-3p
- hsa-miR-1205
- hsa-miR-3154
- hsa-miR-3153
- hsa-miR-4309
- hsa-miR-130a-3p
